POLR2I (Homo sapiens): relations recorded in curated interaction databases

POLR2I interacts with ASB6 (BioGRID) [PMID 33961781]; ATP6V1G2 (BioGRID) [PMID 33961781]; BRCA1 (BioGRID/HPRD) [PMID 10725406, 22990118]; BRD4 (BioGRID) [PMID 32416067]; CASP6 (IntAct) [PMID 32814053]; CCNC (BioGRID) [PMID 24981860]; CCNH (IntAct) [PMID 33707221]; CCT8L2 (BioGRID) [PMID 33961781]; CDK19 (BioGRID) [PMID 24981860]; CDK7 (IntAct) [PMID 33707221]; CDK8 (BioGRID) [PMID 24981860]; CDKN2AIP (IntAct/BioGRID) [PMID 26496610]; COPS5 (BioGRID) [PMID 26344197]; CPNE2 (IntAct/BioGRID) [PMID 28514442]; CPSF6 (BioGRID) [PMID 22939629]; CRCP (BioGRID) [PMID 24981860]; CTDP1 (BioGRID) [PMID 35271311]; CUL3 (BioGRID) [PMID 35563538]; CUL5 (IntAct/BioGRID) [PMID 21145461]; DCUN1D1 (IntAct/BioGRID) [PMID 21145461]; DNAAF10 (BioGRID) [PMID 24981860]; ELOA (BioGRID) [PMID 16957778]; EPAS1 (IntAct/BioGRID) [PMID 24981860]; ERCC2 (IntAct/DIP) [PMID 27193682, 33707221]; ERCC3 (IntAct/DIP) [PMID 27193682, 33707221].
POLR2I interacts with ESR1 (IntAct/BioGRID) [PMID 16957778, 31527615]; FAM168A (BioGRID) [PMID 33961781]; FBLN5 (BioGRID) [PMID 33961781]; GPN1 (BioGRID) [PMID 24981860]; GPN3 (IntAct/BioGRID) [PMID 26186194, 28514442, 35271311]; GTF2A1 (IntAct/DIP) [PMID 27193682, 33707221]; GTF2A2 (IntAct/DIP) [PMID 27193682, 33707221]; GTF2B (IntAct/DIP/BioGRID) [PMID 27193682, 33707221, 35271311]; GTF2E1 (IntAct/DIP) [PMID 27193682, 33707221]; GTF2E2 (IntAct/DIP) [PMID 27193682, 33707221]; GTF2F1 (IntAct/DIP) [PMID 27193682, 33707221]; GTF2F2 (IntAct/DIP) [PMID 27193682, 33707221]; GTF2H1 (IntAct) [PMID 33707221]; GTF2H2 (IntAct/DIP) [PMID 27193682, 33707221]; GTF2H3 (IntAct/DIP) [PMID 27193682, 33707221]; GTF2H4 (IntAct/DIP) [PMID 27193682, 33707221]; GTF2H5 (IntAct/DIP) [PMID 27193682, 33707221]; H4C1 (BioGRID) [PMID 30804502]; H4C11 (BioGRID) [PMID 30804502]; H4C12 (BioGRID) [PMID 30804502]; H4C13 (BioGRID) [PMID 30804502]; H4C14 (BioGRID) [PMID 30804502]; H4C15 (BioGRID) [PMID 30804502]; H4C16 (BioGRID) [PMID 30804502]; H4C2 (BioGRID) [PMID 30804502].
POLR2I interacts with H4C3 (BioGRID) [PMID 30804502]; H4C4 (BioGRID) [PMID 30804502]; H4C5 (BioGRID) [PMID 30804502]; H4C6 (BioGRID) [PMID 30804502]; H4C8 (BioGRID) [PMID 30804502]; H4C9 (BioGRID) [PMID 30804502]; HMOX2 (IntAct) [PMID 32814053]; INTS11 (BioGRID) [PMID 35271311]; INTS12 (BioGRID) [PMID 35271311]; INTS3 (BioGRID) [PMID 35271311]; INTS8 (BioGRID) [PMID 35271311]; INTS9 (BioGRID) [PMID 35271311]; LAMP2 (IntAct) [PMID 32814053]; LMNB1 (BioGRID) [PMID 35271311]; LMO2 (IntAct/BioGRID) [PMID 28514442, 33961781]; MED1 (BioGRID) [PMID 24981860]; MED10 (IntAct/BioGRID) [PMID 15175163, 24981860, 33707221]; MED11 (IntAct/BioGRID) [PMID 24981860, 33707221]; MED12 (BioGRID) [PMID 24981860]; MED13 (BioGRID) [PMID 24981860]; MED13L (BioGRID) [PMID 24981860]; MED14 (IntAct/BioGRID) [PMID 24981860, 33707221]; MED15 (IntAct) [PMID 33707221]; MED16 (IntAct) [PMID 33707221]; MED17 (IntAct/BioGRID) [PMID 24981860, 33707221].
POLR2I interacts with MED18 (IntAct/BioGRID) [PMID 24981860, 33707221]; MED19 (IntAct/BioGRID) [PMID 15175163, 21729782, 24981860, 33707221]; MED20 (IntAct/BioGRID) [PMID 24981860, 33707221]; MED21 (IntAct/BioGRID) [PMID 24981860, 28514442, 33707221]; MED22 (IntAct/BioGRID) [PMID 24981860, 33707221]; MED23 (IntAct) [PMID 33707221]; MED24 (IntAct) [PMID 33707221]; MED25 (IntAct) [PMID 33707221]; MED26 (IntAct/BioGRID) [PMID 15175163, 21729782, 24981860]; MED27 (IntAct/BioGRID) [PMID 24981860, 33707221]; MED28 (IntAct/BioGRID) [PMID 24981860, 33707221]; MED29 (IntAct/BioGRID) [PMID 15175163, 33707221]; MED30 (IntAct/BioGRID) [PMID 24981860, 33707221]; MED31 (IntAct/BioGRID) [PMID 24981860, 33707221]; MED4 (IntAct/BioGRID) [PMID 24981860, 33707221]; MED6 (IntAct/BioGRID) [PMID 24981860, 33707221]; MED7 (IntAct/BioGRID) [PMID 24981860, 33707221]; MED8 (IntAct/BioGRID) [PMID 24981860, 33707221]; MED9 (IntAct/BioGRID) [PMID 24981860, 33707221]; MNAT1 (IntAct) [PMID 33707221]; MSL3 (BioGRID) [PMID 35271311]; MYC (BioGRID) [PMID 35013218]; MYCN (BioGRID) [PMID 35013218]; MYZAP (BioGRID) [PMID 24981860, 26186194, 28514442, 33961781]; NELFA (BioGRID) [PMID 35271311].
POLR2I interacts with NELFB (BioGRID) [PMID 35271311]; NEURL4 (IntAct) [PMID 29426014]; PCIF1 (IntAct/BioGRID) [PMID 26496610]; PCNA (DIP) [PMID 18562274]; PDRG1 (BioGRID) [PMID 24981860]; PFDN2 (BioGRID) [PMID 24981860]; PHRF1 (BioGRID) [PMID 32460013]; PIH1D1 (IntAct/BioGRID) [PMID 24981860, 26186194, 28514442, 28515276, 33961781]; PLEKHA4 (BioGRID) [PMID 31091453]; POLR1A (BioGRID) [PMID 24981860]; POLR1B (BioGRID) [PMID 24981860, 26344197]; POLR1C (BioGRID) [PMID 24981860]; POLR1D (BioGRID) [PMID 24981860]; POLR1E (BioGRID) [PMID 24981860]; POLR1G (BioGRID) [PMID 24981860]; POLR1H (BioGRID) [PMID 24981860]; POLR2A (IntAct/DIP/BioGRID/HPRD) [PMID 10725406, 18562274, 19240132, 22939629, 24981860, 26344197 and 3 more]; POLR2B (IntAct/DIP/BioGRID/HPRD) [PMID 10725406, 18562274, 22939629, 24981860, 26344197, 27193682 and 2 more]; POLR2C (IntAct/DIP/BioGRID/HPRD) [PMID 10725406, 18562274, 22939629, 24981860, 26344197, 27193682 and 2 more]; POLR2D (IntAct/DIP/BioGRID/HPRD) [PMID 10725406, 18562274, 22939629, 24981860, 26344197, 27193682 and 3 more]; POLR2E (IntAct/DIP/BioGRID/HPRD) [PMID 10725406, 18562274, 22939629, 24981860, 26344197, 27193682 and 3 more]; POLR2F (IntAct/DIP/BioGRID/HPRD) [PMID 10725406, 24981860, 26344197, 26496610, 27193682, 33707221 and 2 more]; POLR2G (IntAct/DIP/BioGRID/HPRD) [PMID 10725406, 18562274, 24981860, 26186194, 26496610, 27193682 and 4 more]; POLR2H (IntAct/DIP/BioGRID/HPRD) [PMID 10567706, 10725406, 24981860, 26344197, 27193682, 33707221 and 1 more]; POLR2J (IntAct/DIP/BioGRID/HPRD) [PMID 10725406, 24981860, 27193682, 33707221, 33961781, 35271311].
POLR2I interacts with POLR2K (IntAct/DIP/BioGRID/HPRD) [PMID 10725406, 24981860, 26344197, 27193682, 33707221, 35271311]; POLR2L (IntAct/DIP/BioGRID/HPRD) [PMID 10725406, 24981860, 26344197, 27193682, 33707221, 33961781]; POLR2M (IntAct/BioGRID) [PMID 24981860, 26186194, 28514442, 33961781]; POLR3A (BioGRID) [PMID 24981860]; POLR3B (BioGRID) [PMID 24981860]; POLR3D (BioGRID) [PMID 24981860]; POLR3E (BioGRID) [PMID 24981860]; POLR3H (BioGRID) [PMID 24981860]; POLR3K (BioGRID) [PMID 24981860]; PRPF40A (IntAct) [PMID 32814053]; PSMB9 (BioGRID) [PMID 16957778]; RAD51 (DIP) [PMID 18562274]; RAN (IntAct) [PMID 32814053]; RBM45 (BioGRID) [PMID 33961781]; RECQL5 (IntAct/DIP/BioGRID) [PMID 18562274, 24981860, 32900933]; RNGTT (IntAct/BioGRID) [PMID 24981860, 28514442, 29395067]; RPAP2 (IntAct/BioGRID) [PMID 24981860, 35271311]; RPAP3 (BioGRID) [PMID 24981860]; RPRD1A (IntAct/BioGRID) [PMID 24981860]; RPRD1B (IntAct/BioGRID) [PMID 24981860, 26186194, 28514442, 33961781]; RPRD2 (BioGRID) [PMID 24981860]; SCAF1 (BioGRID) [PMID 24981860]; SCAF4 (BioGRID) [PMID 24981860]; SIRT6 (BioGRID) [PMID 34244565]; SNRPA (BioGRID) [PMID 35271311].
POLR2I interacts with SNRPF (BioGRID) [PMID 35271311]; SRC (BioGRID) [PMID 16957778]; SUPT5H (IntAct/BioGRID) [PMID 26496610, 35271311]; SYDE1 (IntAct/BioGRID) [PMID 28514442, 33961781]; TBCD (IntAct/BioGRID) [PMID 21988832]; TBP (IntAct/DIP) [PMID 27193682, 33707221]; TCEA1 (IntAct/DIP) [PMID 27193682]; URI1 (BioGRID) [PMID 24981860]; UXT (IntAct/BioGRID) [PMID 24981860, 28514442]; VCP (BioGRID) [PMID 29540532]; VHL (BioGRID) [PMID 24981860]; WDR48 (IntAct/BioGRID) [PMID 19615732]; WWP1 (BioGRID) [PMID 33961781]; WWP2 (BioGRID) [PMID 31048545, 33961781]; XPO1 (BioGRID) [PMID 26673895]; ZRANB1 (BioGRID) [PMID 35944360].
POLR2I is affected by magnesium(2+) (IntAct) [PMID 9852112, 14681455, 16769904, 30190596]; zinc(2+) (IntAct) [PMID 9852112, 14681455, 16769904, 30190596].
POLR2I is in a complex with BRCA1 (CORUM) [PMID 9159119, 10725406]; CTDP1 (CORUM) [PMID 15282305]; ERCC2 (CORUM) [PMID 9159119, 9305922]; ERCC3 (CORUM) [PMID 9159119, 9305922]; GTF2B (CORUM) [PMID 9159119, 9305922, 15282305]; GTF2E1 (CORUM) [PMID 9159119, 9305922]; GTF2E2 (CORUM) [PMID 9159119, 9305922]; GTF2F1 (CORUM) [PMID 9159119, 9305922, 15282305]; GTF2F2 (CORUM) [PMID 9159119, 9305922, 15282305]; GTF2H1 (CORUM) [PMID 9159119, 9305922]; GTF2H2 (CORUM) [PMID 9159119, 9305922]; GTF2H3 (CORUM) [PMID 9159119, 9305922]; GTF2H4 (CORUM) [PMID 9159119, 9305922]; MED21 (CORUM) [PMID 9159119]; POLR2A (IntAct/CORUM) [PMID 9159119, 9305922, 9852112, 10725406, 14681455, 15282305 and 2 more]; POLR2B (IntAct/CORUM) [PMID 9159119, 9305922, 9852112, 10725406, 14681455, 15282305 and 2 more]; POLR2C (IntAct/CORUM) [PMID 9159119, 9305922, 9852112, 10725406, 14681455, 15282305 and 2 more]; POLR2D (IntAct/CORUM) [PMID 9159119, 9305922, 9852112, 10725406, 14681455, 15282305 and 2 more]; POLR2E (IntAct/CORUM) [PMID 9159119, 9305922, 9852112, 10725406, 14681455, 15282305 and 2 more]; POLR2F (IntAct/CORUM) [PMID 9159119, 9305922, 9852112, 10725406, 14681455, 15282305 and 2 more]; POLR2G (IntAct/CORUM) [PMID 9159119, 9305922, 9852112, 10725406, 14681455, 15282305 and 2 more]; POLR2H (IntAct/CORUM) [PMID 9159119, 9305922, 9852112, 10725406, 14681455, 15282305 and 2 more]; POLR2J (IntAct/CORUM) [PMID 9159119, 9305922, 9852112, 10725406, 14681455, 15282305 and 2 more]; POLR2K (IntAct/CORUM) [PMID 9159119, 9305922, 9852112, 10725406, 14681455, 15282305 and 2 more]; POLR2L (IntAct/CORUM) [PMID 9159119, 9305922, 9852112, 10725406, 14681455, 15282305 and 2 more].
POLR2I is in a complex with POLR2M (IntAct) [PMID 14681455, 16769904, 30190596]; RPAP1 (CORUM) [PMID 15282305]; TBP (CORUM) [PMID 9159119, 9305922].